Organism: Rattus norvegicus
Source: Gene Ontology annotations
Aspect: biological process
Evidence codes: IDA direct assay; ISO sequence orthology

Genes annotated directly (1):
- Nod2 (nucleotide-binding oligomerization domain containing 2): involved in, IDA PMID:16818757

Genes annotated directly: involved in, ISO (4):
- Kit (KIT proto-oncogene receptor tyrosine kinase)
- Plcg2 (phospholipase C, gamma 2)
- Clec7a (C-type lectin domain containing 7A)
- Scimp (SLP adaptor and CSK interacting membrane protein)

Further genes annotated to more specific terms (6):
Ddx1 Ddx21 Dhx36 Mavs Rig1 Ticam1

GO term: positive regulation of dendritic cell cytokine production
Any process that activates or increases the frequency, rate, or extent of dendritic cell cytokine production.
Identifier: GO:0002732
Synonyms: up regulation of dendritic cell cytokine production; up-regulation of dendritic cell cytokine production; upregulation of dendritic cell cytokine production
Parent terms: is a positive regulation of leukocyte mediated immunity; is a positive regulation of cytokine production involved in immune response; is a regulation of dendritic cell cytokine production
Regulates: positively regulates dendritic cell cytokine production
Child terms with annotated genes: positive regulation of myeloid dendritic cell cytokine production (6)
